Organism: Homo sapiens
Source: Harmonizome dataset dbGAP Gene-Trait Associations
Set type: trait
Association: gene-trait associations curated from genetic association studies
Measurement: genetic association by data aggregation from genome-wide association and other genetic association studies

Genes (157):
PALLD, CNTN4, TMPRSS6, TDRKH, MCF2, IGL, LDB2, H1-6, POLA1, OR9G1, ATP2B4, PIBF1, PCDH10, RFX8, ALDH1L1, TP53TG1, GLRA2, CCDC146, HFE, GPD2, ANKRD7, GAREM1, CMTM8, WHRN, NALF1,
RAG1, HPCAL1, ALX4, SLC2A13, MARCHF1, BCKDHB, SCAND3, IFTAP, MAEL, UBN1, LIPM, PPL, PNMA2, TLR6, HGF, SPATS1, PDGFRL, IL17A, PPEF2, SDHAP3, GYPC, OLAH, UNC13A, CAMKMT, GRXCR1,
LHFPL2, CAB39L, GALNS, TCF7L1, ASPDH, JOSD2, SPAG16, AHCYL1, CACNA1C, WDR7, FRAS1, NFASC, PARVB, ZNF492, ZNF385D, PRDM16, BABAM2, CEP128, BANK1, AOPEP, CMKLR2, CSF3R, FSTL4, ARHGAP15, L3MBTL2,
CHADL, OTULIN, NOSTRIN, AGAP1, PACRG, CSMD1, RBFOX1, NEDD1, CRISP2, MAP3K20, ASB2, DMRT1, PCCA, ATRNL1, DLG2, MYO3B, PHTF2, CD200R1, EXT2, CLVS1, GRIK2, PPFIBP2, WNT3, NXPE4, TRHDE,
DGKB, RIN3, CWC22, UBASH3A, NRG3, DAO, DPP6, OSBPL6, MDGA2, DPYSL2, MECOM, SERGEF, GLDC, USH2A, RETREG1, SORCS3, IMPG1, CASP3, TM9SF3, FGF1, NELL1, OR2L13, TAFA5, NBEA, CLSTN2,
TNIK, OTOG, SLC16A9, NRIP1, EPHA7, LHPP, CFAP251, SLC25A21, ACVR2A, ADGRE3, LINC01446, SGPL1, ARSB, KCNQ3, FAM171A1, GLYR1, AVL9, CTBP2, EP300, ALK, THSD4, ATP6V1B2, PTPRD, SLC30A8, NKAIN2,
EFR3A, CEP63, ANO6, FBLN2, GPC6, FRMD4A, SBF2

Gene list: Hemoglobins
